kidney morphogenesis
Homo sapiens, miEAA, miRPathDB GO Biological process mature

microRNAs (23):
hsa-miR-126-3p, hsa-miR-132-3p, hsa-miR-140-5p, hsa-miR-145-5p, hsa-miR-153-3p, hsa-miR-196b-5p, hsa-miR-199a-5p, hsa-miR-200c-3p, hsa-miR-203a-3p, hsa-miR-205-5p, hsa-miR-21-5p, hsa-miR-212-3p, hsa-miR-29a-3p, hsa-miR-29b-3p, hsa-miR-29c-3p, hsa-miR-34a-3p, hsa-miR-3618, hsa-miR-429, hsa-miR-451a, hsa-miR-494-3p, hsa-miR-574-3p, hsa-miR-6740-5p, hsa-miR-744-5p
